microRNA set: axonogenesis
Species: Homo sapiens
Database: miEAA, miRPathDB GO Biological process mature

microRNAs (34):
hsa-miR-203a-3p, hsa-miR-126-3p, hsa-miR-196b-3p, hsa-miR-663a, hsa-miR-200b-3p, hsa-miR-200c-3p, hsa-miR-21-5p, hsa-miR-205-5p, hsa-miR-34a-5p, hsa-miR-153-3p, hsa-miR-135a-5p, hsa-miR-33b-5p, hsa-miR-199a-5p, hsa-miR-448, hsa-miR-429, hsa-miR-222-3p, hsa-miR-29a-3p, hsa-miR-101-3p, hsa-miR-200a-3p, hsa-miR-206, hsa-miR-519b-3p, hsa-miR-376c-3p, hsa-miR-146a-5p, hsa-miR-9-5p, hsa-miR-519a-3p,
hsa-miR-9-3p, hsa-miR-22-3p, hsa-miR-6836-5p, hsa-miR-182-5p, hsa-miR-6132, hsa-miR-218-5p, hsa-miR-519c-3p, hsa-miR-487a-3p, hsa-miR-223-3p
